Organism: Mus musculus
Source: Enrichr library MGI Mammalian Phenotype Level 4 2024
Set type: genes associated with a phenotype
Resource: http://www.informatics.jax.org/

Genes (41):
- Notch2 (notch 2)
- Il11 (interleukin 11)
- Cyp19a1 (cytochrome P450, family 19, subfamily a, polypeptide 1)
- Phospho1 (phosphatase, orphan 1)
- Pax8 (paired box 8)
- Esr1 (estrogen receptor 1 (alpha))
- Ppib (peptidylprolyl isomerase B)
- Clec11a (C-type lectin domain family 11, member a)
- Fgfr3 (fibroblast growth factor receptor 3)
- Inpp4b (inositol polyphosphate-4-phosphatase, type II)
- Col10a1 (collagen, type X, alpha 1)
- GULOP
- Lrp5 (low density lipoprotein receptor-related protein 5)
- Prdm5 (PR domain containing 5)
- Ibsp (integrin binding sialoprotein)
- Kl (klotho)
- Irs1 (insulin receptor substrate 1)
- Slc24a3 (solute carrier family 24 (sodium/potassium/calcium exchanger), member 3)
- Ccn2 (cellular communication network factor 2)
- Vdr (vitamin D (1,25-dihydroxyvitamin D3) receptor)
- Snx10 (sorting nexin 10)
- Chsy1 (chondroitin sulfate synthase 1)
- Cyp27b1 (cytochrome P450, family 27, subfamily b, polypeptide 1)
- Umod (uromodulin)
- Runx3 (runt related transcription factor 3)
- Cisd2 (CDGSH iron sulfur domain 2)
- Fshr (follicle stimulating hormone receptor)
- Ebf2 (early B cell factor 2)
- Ncoa1 (nuclear receptor coactivator 1)
- Pappa (pregnancy-associated plasma protein A)
- Abcb4 (ATP-binding cassette, sub-family B member 4)
- Ppard (peroxisome proliferator activator receptor delta)
- Runx2 (runt related transcription factor 2)
- Tshr (thyroid stimulating hormone receptor)
- Postn (periostin, osteoblast specific factor)
- Ghrhr (growth hormone releasing hormone receptor)
- Arhgap1 (Rho GTPase activating protein 1)
- Phex (phosphate regulating endopeptidase homolog, X-linked)
- Itgb2 (integrin beta 2)
- Ankrd11 (ankyrin repeat domain 11)
- Twsg1 (twisted gastrulation BMP signaling modulator 1)

Gene set: Decreased Bone Mineral Density Of Femur MP:0020010
